Organism: Homo sapiens
Source: Human Phenotype Ontology gene annotations

Genes with this phenotype in their diseases (28):
- GNPTAB (N-acetylglucosamine-1-phosphate transferase subunits alpha and beta): Mucolipidosis type II (ORPHA:576, occasional); Mucolipidosis type III alpha/beta (ORPHA:423461, occasional); mucolipidosis type II (OMIM:252500, 1/7)
- EZH2 (enhancer of zeste 2 polycomb repressive complex 2 subunit): Weaver syndrome (OMIM:277590)
- CDKN1C (cyclin dependent kinase inhibitor 1C): Beckwith-Wiedemann syndrome (OMIM:130650)
- DLK1 (delta like non-canonical Notch ligand 1): Kagami-Ogata syndrome due to maternal 14q32.2 hypermethylation (ORPHA:254534, frequent); Kagami-Ogata syndrome due to maternal 14q32.2 microdeletion (ORPHA:254528, frequent); Kagami-Ogata syndrome due to paternal uniparental disomy of chromosome 14 (ORPHA:96334, frequent)
- MASP1 (MBL associated serine protease 1): 3MC syndrome (ORPHA:293843, frequent)
- FOXF1 (forkhead box F1): alveolar capillary dysplasia with misalignment of pulmonary veins (OMIM:265380, 1/14)
- GPC3 (glypican 3): Simpson-Golabi-Behmel syndrome type 1 (OMIM:312870, 2/6)
- KCNQ1 (potassium voltage-gated channel subfamily Q member 1): Beckwith-Wiedemann syndrome (OMIM:130650)
- H19 (H19 imprinted maternally expressed transcript): Silver-Russell syndrome due to an imprinting defect of 11p15 (ORPHA:231140, occasional)
- MEG3 (maternally expressed 3): Kagami-Ogata syndrome due to maternal 14q32.2 hypermethylation (ORPHA:254534, frequent); Kagami-Ogata syndrome due to maternal 14q32.2 microdeletion (ORPHA:254528, frequent); Kagami-Ogata syndrome due to paternal uniparental disomy of chromosome 14 (ORPHA:96334, frequent)
- GeneID:105259599: Beckwith-Wiedemann syndrome (OMIM:130650)
- COLEC10 (collectin subfamily member 10): 3MC syndrome 3 (OMIM:248340, 3/7); 3MC syndrome (ORPHA:293843, frequent)
- SHPK (sedoheptulokinase): Isolated sedoheptulokinase deficiency (ORPHA:440713, frequent)
- MTOR (mechanistic target of rapamycin kinase): Macrocephaly-intellectual disability-neurodevelopmental disorder-small thorax syndrome (ORPHA:457485, occasional); macrocephaly-intellectual disability-neurodevelopmental disorder-small thorax syndrome (OMIM:616638, 4/4)
- TBCK (TBC1 domain containing kinase): TBCK-related encephalopathy-severe hypotonia-craniofacial dysmorphism syndrome (ORPHA:488632, very rare)
- IGF2 (insulin like growth factor 2): Beckwith-Wiedemann syndrome (OMIM:130650); Silver-Russell syndrome due to an imprinting defect of 11p15 (ORPHA:231140, occasional)
- COLEC11 (collectin subfamily member 11): 3MC syndrome (ORPHA:293843, frequent); 3MC syndrome 2 (OMIM:265050, 4/10)
- ELMO2 (engulfment and cell motility 2): primary intraosseous venous malformation (OMIM:606893, 8/8)
- CHAMP1 (chromosome alignment maintaining phosphoprotein 1): neurodevelopmental disorder with hypotonia, impaired language, and dysmorphic features (OMIM:616579, 1/2)
- CHST14 (carbohydrate sulfotransferase 14): Ehlers-Danlos syndrome, musculocontractural type 1 (OMIM:601776)
- RTL1 (retrotransposon Gag like 1): Kagami-Ogata syndrome due to maternal 14q32.2 hypermethylation (ORPHA:254534, frequent); Kagami-Ogata syndrome due to maternal 14q32.2 microdeletion (ORPHA:254528, frequent); Kagami-Ogata syndrome due to paternal uniparental disomy of chromosome 14 (ORPHA:96334, frequent)
- SOX6 (SRY-box transcription factor 6): Tolchin-Le Caignec syndrome (OMIM:618971, 1/19)
- PIGQ (phosphatidylinositol glycan anchor biosynthesis class Q): developmental and epileptic encephalopathy, 77 (OMIM:618548, 1/1)
- GUSB (glucuronidase beta): mucopolysaccharidosis type 7 (OMIM:253220, 1/1)
- PORCN (porcupine O-acyltransferase): focal dermal hypoplasia (OMIM:305600)
- B3GLCT (beta 3-glucosyltransferase): Peters plus syndrome (OMIM:261540)
- PPP2R3C (protein phosphatase 2 regulatory subunit B''gamma): gonadal dysgenesis, dysmorphic facies, retinal dystrophy, and myopathy (OMIM:618419, 1/4)
- KCNQ1OT1 (KCNQ1 opposite strand/antisense transcript 1): Beckwith-Wiedemann syndrome (OMIM:130650)

Genes in whose patients this phenotype was looked for and not seen (1):
- MASP1 : 3MC syndrome 1 (OMIM:257920, 0/6)

Phenotype: Diastasis recti
A separation of the rectus abdominis muscle into right and left halves (which are normally joined at the midline at the linea alba).
Identifier: HP:0001540
Synonyms: Gap between large left and right abdominal muscles
Parent terms: is a Abnormal morphology of the abdominal musculature
